Organism: Homo sapiens
Source: Harmonizome dataset CCLE Cell Line Gene Mutation Profiles
Set type: cell line
Association: gene-cell line associations by mutation of gene in cell line
Measurement: gene mutation by hybrid capture sequencing

Genes (108):
- STK25 (serine/threonine kinase 25)
- ALPK2 (alpha kinase 2)
- SMURF2 (SMAD specific E3 ubiquitin protein ligase 2)
- KLK7 (kallikrein related peptidase 7)
- KAT6B (lysine acetyltransferase 6B)
- MAML3 (mastermind like transcriptional coactivator 3)
- FOXP1 (forkhead box P1)
- AKAP12 (A-kinase anchoring protein 12)
- EPHB6 (EPH receptor B6)
- CLTCL1 (clathrin heavy chain like 1)
- PARP9 (poly(ADP-ribose) polymerase family member 9)
- VEGFC (vascular endothelial growth factor C)
- ROBO2 (roundabout guidance receptor 2)
- MAP3K5 (mitogen-activated protein kinase kinase kinase 5)
- TGFB2 (transforming growth factor beta 2)
- ZAP70 (zeta chain of T cell receptor associated protein kinase 70)
- PRKCA (protein kinase C alpha)
- PTPRD (protein tyrosine phosphatase receptor type D)
- TLK1 (tousled like kinase 1)
- BCL3 (BCL3 transcription coactivator)
- EIF2B5 (eukaryotic translation initiation factor 2B subunit epsilon)
- NEK3 (NIMA related kinase 3)
- CDK18 (cyclin dependent kinase 18)
- ATM (ATM serine/threonine kinase)
- BLNK (B cell linker)
- PAX3 (paired box 3)
- ASPH (aspartate beta-hydroxylase)
- HNF1A (HNF1 homeobox A)
- MYLK (myosin light chain kinase)
- RALBP1 (ralA binding protein 1)
- EPHA6 (EPH receptor A6)
- PIK3C2A (phosphatidylinositol-4-phosphate 3-kinase catalytic subunit type 2 alpha)
- BCL9 (BCL9 transcription coactivator)
- FGFR3 (fibroblast growth factor receptor 3)
- IL21R (interleukin 21 receptor)
- GRIA3 (glutamate ionotropic receptor AMPA type subunit 3)
- NUP214 (nucleoporin 214)
- ATF1 (activating transcription factor 1)
- ADAM28 (ADAM metallopeptidase domain 28)
- STK31 (serine/threonine kinase 31)
- CEP43 (centrosomal protein 43)
- ALPK1 (alpha kinase 1)
- RECQL4 (RecQ like helicase 4)
- NR1H2 (nuclear receptor subfamily 1 group H member 2)
- CDKN1A (cyclin dependent kinase inhibitor 1A)
- HERC2 (HECT and RLD domain containing E3 ubiquitin protein ligase 2)
- SOX10 (SRY-box transcription factor 10)
- AAK1 (AP2 associated kinase 1)
- FN1 (fibronectin 1)
- FBN2 (fibrillin 2)
- CDK2 (cyclin dependent kinase 2)
- NIN (ninein)
- CDK14 (cyclin dependent kinase 14)
- KAT6A (lysine acetyltransferase 6A)
- TP53 (tumor protein p53)
- EIF2AK4 (eukaryotic translation initiation factor 2 alpha kinase 4)
- MAML2 (mastermind like transcriptional coactivator 2)
- MECOM (MDS1 and EVI1 complex locus)
- TP73 (tumor protein p73)
- PDGFRA (platelet derived growth factor receptor alpha)
- TTN (titin)
- PLCG1 (phospholipase C gamma 1)
- AKAP9 (A-kinase anchoring protein 9)
- AFDN (afadin, adherens junction formation factor)
- TSSK2 (testis specific serine kinase 2)
- CACNB2 (calcium voltage-gated channel auxiliary subunit beta 2)
- CTBP2 (C-terminal binding protein 2)
- MAP3K4 (mitogen-activated protein kinase kinase kinase 4)
- UBR5 (ubiquitin protein ligase E3 component n-recognin 5)
- PDE4DIP (phosphodiesterase 4D interacting protein)
- PMS1 (PMS1 homolog 1, mismatch repair system component)
- CDKL4 (cyclin dependent kinase like 4)
- EPHA4 (EPH receptor A4)
- F8 (coagulation factor VIII)
- FANCG (FA complementation group G)
- MAPK14 (mitogen-activated protein kinase 14)
- FGF2 (fibroblast growth factor 2)
- TRPS1 (transcriptional repressor GATA binding 1)
- PPP3R1 (protein phosphatase 3 regulatory subunit B, alpha)
- RPS6KB1 (ribosomal protein S6 kinase B1)
- HIF1A (hypoxia inducible factor 1 subunit alpha)
- PALB2 (partner and localizer of BRCA2)
- TEC (tec protein tyrosine kinase)
- CDK11B (cyclin dependent kinase 11B)
- LATS2 (large tumor suppressor kinase 2)
- PIK3R1 (phosphoinositide-3-kinase regulatory subunit 1)
- GUCY2C (guanylate cyclase 2C)
- PDK4 (pyruvate dehydrogenase kinase 4)
- ATP11A (ATPase phospholipid transporting 11A)
- FZD1 (frizzled class receptor 1)
- NCAM1 (neural cell adhesion molecule 1)
- ADGRG4 (adhesion G protein-coupled receptor G4)
- FANCD2 (FA complementation group D2)
- CYP1B1 (cytochrome P450 family 1 subfamily B member 1)
- DGKB (diacylglycerol kinase beta)
- NRAS (NRAS proto-oncogene, GTPase)
- FLI1 (Fli-1 proto-oncogene, ETS transcription factor)
- PRKDC (protein kinase, DNA-activated, catalytic subunit)
- ILK (integrin linked kinase)
- RBPJ (recombination signal binding protein for immunoglobulin kappa J region)
- PICALM (phosphatidylinositol binding clathrin assembly protein)
- RPS6KL1 (ribosomal protein S6 kinase like 1)
- MAP3K1 (mitogen-activated protein kinase kinase kinase 1)
- MELK (maternal embryonic leucine zipper kinase)
- CSK (C-terminal Src kinase)
- RASGRF1 (Ras protein specific guanine nucleotide releasing factor 1)
- TNFRSF17 (TNF receptor superfamily member 17)
- ITPR2 (inositol 1,4,5-trisphosphate receptor type 2)

Gene set: THP1
